GO term: mitotic chromosome condensation
Species: Candida dubliniensis CD36
Database: Gene Ontology annotations
Description: The cell cycle process in which chromatin structure is compacted prior to and during mitosis in eukaryotic cells.
Identifier: GO:0007076
Parent terms: is a chromosome condensation; is a mitotic cell cycle process; part of mitotic sister chromatid segregation
Aspect: biological process
Evidence codes: IEA electronic annotation

Genes annotated directly (3):
- CD36_27820 (E1 ubiquitin-activating protein): acts upstream of or within, IEA
- HTA1 (Hta1p): acts upstream of or within, IEA
- TOP2 (DNA topoisomerase 2): acts upstream of or within, IEA
